Organism: Homo sapiens
Source: Enrichr library CellMarker Augmented 2021
Set type: marker genes of a cell type
Resource: http://biocc.hrbmu.edu.cn/CellMarker/

Genes (15):
CD24 CD19 CD79A CD79B CD5 CD27 CD38 CD37 CD40LG CD74 ZAP70 BLNK MS4A1 CR2 PTPRC

Gene set: B cell:Peripheral Blood
